GO term: SRP-dependent cotranslational protein targeting to membrane
Species: Rattus norvegicus
Database: Gene Ontology annotations
Description: The targeting of proteins to a membrane that occurs during translation and is dependent upon two key components, the signal-recognition particle (SRP) and the SRP receptor. SRP is a cytosolic particle that transiently binds to the endoplasmic reticulum (ER) signal sequence in a nascent protein, to the large ribosomal unit, and to the SRP receptor in the ER membrane.
Identifier: GO:0006614
Synonyms: SRP-dependent cotranslational membrane targeting; SRP-dependent cotranslational protein-membrane targeting
Parent terms: is a cotranslational protein targeting to membrane; is a protein targeting to ER
Child terms with annotated genes: SRP-dependent cotranslational protein targeting to membrane, translocation (11); SRP-dependent cotranslational protein targeting to membrane, signal sequence recognition (4)
Aspect: biological process
Evidence codes: IBA biological aspect of ancestor; IEA electronic annotation; ISO sequence orthology

Genes annotated directly (3):
- Sec63 (SEC63 protein translocation regulator): acts upstream of or within, ISO | involved in, IEA
- Sec61a1 (SEC61 translocon subunit alpha 1): acts upstream of or within, ISO
- Srp9 (signal recognition particle 9): involved in, IEA; IBA

Genes annotated directly: involved in, IEA (9):
Srp14, Srp19, Srp72, LOC120099767, Srp68, Srp14l1, Ssr3, Srpra, Srp54a

Further genes annotated to more specific terms (9):
- Tram1l1 (translocation associated membrane protein 1-like 1)
- Rn7sl1 (RNA component of signal recognition particle 7SL1)
- Metazoa_SRP
- Sec61a2 (SEC61 translocon subunit alpha 2)
- Tram1 (translocation associated membrane protein 1)
- Tram2 (translocation associated membrane protein 2)
- Sec61g (Sec61 translocon subunit gamma)
- Sec61b (SEC61 translocon subunit beta)
- Zfand2b (zinc finger AN1-type containing 2B)
